Relations of Homo sapiens ANKRD46 in curated interaction databases, through Pathway Commons

ANKRD46 interacts with ADAM21 (IntAct/BioGRID) [PMID 28514442]; ADAM33 (IntAct/BioGRID) [PMID 28514442]; ALPP (BioGRID) [PMID 33961781]; AMIGO1 (IntAct/BioGRID) [PMID 32296183]; AP1M2 (BioGRID) [PMID 33961781]; APEX1 (BioGRID) [PMID 28986522]; APH1A (IntAct/BioGRID) [PMID 32296183]; AQP6 (IntAct/BioGRID) [PMID 32296183]; ARL1 (BioGRID) [PMID 35844135]; ARL13B (IntAct/BioGRID) [PMID 32296183]; ATRN (BioGRID) [PMID 33961781, 35271311]; ATRNL1 (BioGRID) [PMID 33961781]; BIK (IntAct/BioGRID) [PMID 32296183]; BMP5 (IntAct/BioGRID) [PMID 28514442]; BNIP1 (BioGRID) [PMID 35271311]; BSCL2 (IntAct/BioGRID) [PMID 32296183]; BTNL2 (BioGRID) [PMID 33961781]; C16orf54 (IntAct/BioGRID) [PMID 32296183]; CANX (BioGRID) [PMID 35271311]; CBLN4 (BioGRID) [PMID 33961781]; CD1E (IntAct/BioGRID) [PMID 28514442]; CD22 (IntAct/BioGRID) [PMID 32296183]; CD46 (IntAct/BioGRID) [PMID 32296183]; CLDN20 (IntAct/BioGRID) [PMID 32296183]; CLDN7 (IntAct/BioGRID) [PMID 32296183].
ANKRD46 interacts with CLEC4D (IntAct/BioGRID) [PMID 32296183]; CRB3 (IntAct/BioGRID) [PMID 32296183]; CREB3L1 (IntAct/BioGRID) [PMID 32296183]; CST9 (BioGRID) [PMID 26186194]; CXADR (IntAct/BioGRID) [PMID 32296183]; CYB561 (IntAct/BioGRID) [PMID 32296183]; DNASE1L1 (BioGRID) [PMID 33961781]; EBP (IntAct/BioGRID) [PMID 32296183]; EDN3 (BioGRID) [PMID 33961781]; EFNB1 (IntAct/BioGRID) [PMID 32296183]; EFNB2 (IntAct/BioGRID) [PMID 32296183]; ELAVL1 (BioGRID) [PMID 19322201]; ELOVL4 (IntAct/BioGRID) [PMID 32296183]; FAF2 (BioGRID) [PMID 35271311]; FAM174A (IntAct/BioGRID) [PMID 32296183]; FAM209A (IntAct/BioGRID) [PMID 32296183]; FAM3B (IntAct/BioGRID) [PMID 28514442]; FBXO2 (BioGRID) [PMID 33961781]; GML (IntAct/BioGRID) [PMID 28514442]; GOLM1 (IntAct/BioGRID) [PMID 32296183]; GPHA2 (IntAct/BioGRID) [PMID 26186194, 28514442, 33961781]; GPR152 (IntAct/BioGRID) [PMID 32296183]; GPR42 (IntAct/BioGRID) [PMID 32296183]; HLA-C (BioGRID) [PMID 33961781]; HLA-G (BioGRID) [PMID 33961781].
ANKRD46 interacts with HSD17B11 (IntAct/BioGRID) [PMID 32296183]; HSD17B13 (IntAct/BioGRID) [PMID 32296183]; IFNLR1 (IntAct/BioGRID) [PMID 32296183]; IL5RA (BioGRID) [PMID 33961781]; INHBE (IntAct/BioGRID) [PMID 28514442]; INSL5 (IntAct/BioGRID) [PMID 28514442, 33961781]; ITM2C (BioGRID) [PMID 33961781]; KASH5 (IntAct/BioGRID) [PMID 32296183]; KIR2DL3 (IntAct/BioGRID) [PMID 32296183]; LAMTOR5 (IntAct/BioGRID) [PMID 23414517]; LDLRAD1 (IntAct/BioGRID) [PMID 32296183]; LMAN2L (BioGRID) [PMID 35271311]; LRRC25 (IntAct/BioGRID) [PMID 32296183]; MEGF8 (BioGRID) [PMID 33961781]; MFF (IntAct/BioGRID) [PMID 32296183]; MGRN1 (IntAct/BioGRID) [PMID 28514442, 33961781, 35271311]; MMGT1 (IntAct/BioGRID) [PMID 32296183]; MUC1 (IntAct/BioGRID) [PMID 32296183]; NBAS (BioGRID) [PMID 35271311]; NCAPH2 (IntAct/BioGRID) [PMID 32296183]; NDP (BioGRID) [PMID 33961781]; NSG2 (IntAct/BioGRID) [PMID 32296183]; OTULINL (BioGRID) [PMID 31056421]; PGRMC2 (BioGRID) [PMID 35271311]; PLPP4 (IntAct/BioGRID) [PMID 32296183].
ANKRD46 interacts with PON2 (BioGRID) [PMID 33961781]; PSCA (BioGRID) [PMID 33961781]; PSG1 (IntAct/BioGRID) [PMID 26186194, 28514442, 33961781]; PSG3 (IntAct/BioGRID) [PMID 26186194, 28514442, 33961781]; PSG8 (IntAct/BioGRID) [PMID 28514442, 33961781]; PTCH1 (BioGRID) [PMID 33961781]; PTPRK (IntAct/BioGRID) [PMID 26186194, 28514442]; PVR (IntAct/BioGRID) [PMID 32296183]; PVRIG (IntAct/BioGRID) [PMID 28514442, 33961781]; RAB7A (BioGRID) [PMID 34432599]; RELL2 (IntAct/BioGRID) [PMID 32296183]; RETREG3 (IntAct/BioGRID) [PMID 32296183]; RNF149 (BioGRID) [PMID 33961781]; RNF157 (BioGRID) [PMID 33961781]; SCN3B (IntAct/BioGRID) [PMID 32296183]; SEC62 (BioGRID) [PMID 35271311]; SECTM1 (IntAct/BioGRID) [PMID 32296183]; SELENOF (BioGRID) [PMID 35271311]; SHISA3 (IntAct/BioGRID) [PMID 32296183]; SIRPD (BioGRID) [PMID 33961781]; SLAMF1 (IntAct/BioGRID) [PMID 28514442]; SLC10A6 (IntAct/BioGRID) [PMID 32296183]; SLC16A2 (BioGRID) [PMID 32296183]; SLC18A1 (IntAct/BioGRID) [PMID 32296183]; SLC39A9 (IntAct/BioGRID) [PMID 32296183].
ANKRD46 interacts with SPACA3 (IntAct/BioGRID) [PMID 28514442]; SPCS3 (BioGRID) [PMID 35271311]; SRPRB (BioGRID) [PMID 35271311]; ST14 (BioGRID) [PMID 33961781]; ST3GAL1 (IntAct/BioGRID) [PMID 28514442]; ST6GALNAC6 (IntAct/BioGRID) [PMID 32296183]; ST8SIA4 (BioGRID) [PMID 33961781]; STX1A (IntAct/BioGRID) [PMID 32296183]; STX2 (IntAct/BioGRID) [PMID 32296183]; STX4 (IntAct/BioGRID) [PMID 32296183]; SUSD3 (IntAct/BioGRID) [PMID 32296183]; TAFAZZIN (IntAct/BioGRID) [PMID 26186194, 28514442, 33961781]; THAP4 (IntAct/BioGRID) [PMID 32296183]; TIMMDC1 (IntAct/BioGRID) [PMID 32296183]; TMEM106A (BioGRID) [PMID 33961781]; TMEM248 (IntAct/BioGRID) [PMID 32296183]; TMEM259 (BioGRID) [PMID 33961781]; TMEM31 (BioGRID) [PMID 32296183]; TMEM45B (IntAct/BioGRID) [PMID 32296183]; TMEM79 (IntAct/BioGRID) [PMID 32296183]; TMPRSS2 (IntAct/BioGRID) [PMID 32296183]; TMX1 (BioGRID) [PMID 35271311]; TSHB (IntAct/BioGRID) [PMID 28514442]; TSPAN18 (BioGRID) [PMID 33961781]; VEZT (BioGRID) [PMID 35271311].
ANKRD46 interacts with ZMPSTE24 (BioGRID) [PMID 35271311].